# neurodegenerative disease

Organism: Xenopus tropicalis
Source: Alliance of Genome Resources disease annotations
Further genes annotated only to more specific terms: 1832
Evidence codes: IEA electronic annotation

A central nervous system disease that results in the progressive deterioration of function or structure of neurons.

Associated genes (231):
- LOC100496635: implicated via orthology, IEA based on glt-3 (Cel)
- tpi1: implicated via orthology, IEA based on Tpi (Dme)
- scnn1g: implicated via orthology, IEA based on deg-1 (Cel), mec-4 (Cel)
- psmb5: implicated via orthology, IEA based on Prosβ5 (Dme)
- mef2a: implicated via orthology, IEA based on Mef2 (Dme)
- mtmr11: implicated via orthology, IEA based on mtm-10 (Cel)
- pik3cb: implicated via orthology, IEA based on Pi3K92E (Dme)
- slc1a6: implicated via orthology, IEA based on Eaat1 (Dme)
- slc25a40: implicated via orthology, IEA based on Shawn (Dme)
- ccs: implicated via orthology, IEA based on CCS1 (Sce)
- letm1: implicated via orthology, IEA based on LETM1 (Hsa)
- psmc4: implicated via orthology, IEA based on Rpt3 (Dme)
- wwtr1 (WW domain containing transcription regulator 1): implicated via orthology, IEA based on yki (Dme)
- pacsin3: implicated via orthology, IEA based on sdpn-1 (Cel)
- hspb2: implicated via orthology, IEA based on hsp-16.1 (Cel)
- mars2: implicated via orthology, IEA based on MetRS-m (Dme)
- cd40lg: marker via orthology, IEA based on Cd40lg (Rno)
- yap1: implicated via orthology, IEA based on yki (Dme)
- csnk1d (casein kinase 1 delta): implicated via orthology, IEA based on HRR25 (Sce)
- dnajb4: implicated via orthology, IEA based on DnaJ-1 (Dme)
- scnn1d: implicated via orthology, IEA based on deg-1 (Cel), mec-4 (Cel)
- psmb1 (proteasome subunit beta 1): implicated via orthology, IEA based on Prosβ6 (Dme)
- eefsec: implicated via orthology, IEA based on eEFSec (Dme)
- mylip: implicated via orthology, IEA based on dnr1 (Dme)
- degs1: implicated via orthology, IEA based on ifc (Dme)
- htt: implicated via orthology, IEA based on HTT (Hsa), htt (Dme)
- ewsr1 (EWS RNA binding protein 1): implicated via orthology, IEA based on EWSR1 (Hsa)
- sarm1: implicated via orthology, IEA based on Sarm (Dme)
- pon2: implicated via orthology, IEA based on poml-1 (Cel)
- hpdl: implicated via orthology, IEA based on Hpdl (Mmu)
- slc1a4: implicated via orthology, IEA based on Eaat1 (Dme)
- LOC100491968: marker via orthology, IEA based on C3 (Rno)
- app: implicated via orthology, IEA based on APP (Hsa)
- tbpl2: implicated via orthology, IEA based on Tbp (Dme)
- eif2ak2: implicated via orthology, IEA based on EIF2AK2 (Hsa)
- cdnf: implicated via orthology, IEA based on Manf (Dme)
- slc17a7: implicated via orthology, IEA based on VGlut1 (Dme)
- nqo1: marker via orthology, IEA based on Nqo1 (Rno)
- mcoln3 (mucolipin TRP cation channel 3): implicated via orthology, IEA based on Trpml (Dme)
- vdac3: implicated via orthology, IEA based on porin (Dme)
- esrp1: implicated via orthology, IEA based on sym-2 (Cel)
- got2: marker via orthology, IEA based on Got2 (Rno)
- clec16a: implicated via orthology, IEA based on Clec16a (Mmu)
- aplp2: marker via orthology, IEA based on Aplp2 (Rno)
- fus: implicated via orthology, IEA based on FUS (Hsa)
- hsf4: implicated via orthology, IEA based on hsf-1 (Cel)
- grik2: implicated via orthology, IEA based on glr-1 (Cel)
- skp1: implicated via orthology, IEA based on SkpA (Dme)
- ubr2: implicated via orthology, IEA based on UBR1 (Sce)
- LOC100497914: marker via orthology, IEA based on C3 (Rno)
- notch1: implicated via orthology, IEA based on N (Dme)
- mapt: implicated via orthology, IEA based on MAPT (Hsa), tau (Dme)
- trpc1: implicated via orthology, IEA based on trp (Dme)
- slc17a6: implicated via orthology, IEA based on VGlut1 (Dme)
- cdk5r2: implicated via orthology, IEA based on Cdk5α (Dme)
- micu1: implicated via orthology, IEA based on micu-1 (Cel)
- megf10: implicated via orthology, IEA based on drpr (Dme)
- c4h19orf12: implicated via orthology, IEA based on CG3740 (Dme), Nazo (Dme)
- LOC100497753: implicated via orthology, IEA based on mec-4 (Cel)
- ybx1: implicated via orthology, IEA based on cey-2 (Cel), cey-3 (Cel)
- atxn10: implicated via orthology, IEA based on ATXN10 (Hsa)
- gga1: implicated via orthology, IEA based on Gga (Dme)
- serf1a: implicated via orthology, IEA based on YDL085C-A (Sce)
- LOC100492134: marker via orthology, IEA based on C3 (Rno)
- tollip: implicated via orthology, IEA based on CUE5 (Sce)
- megf11: implicated via orthology, IEA based on drpr (Dme)
- kif5c: implicated via orthology, IEA based on Khc (Dme)
- borcs8: implicated via orthology, IEA based on borcs8 (Dre)
- mtmr10: implicated via orthology, IEA based on mtm-10 (Cel)
- LOC100492966 (A.superbus venom factor 1): marker via orthology, IEA based on C3 (Rno)
- nfkb1 (nuclear factor of kappa light polypeptide gene enhancer in B-cells 1): implicated via orthology, IEA based on Rel (Dme)
- grik1: implicated via orthology, IEA based on glr-1 (Cel)
- epo: implicated via orthology, IEA based on EPO (Hsa)
- slc1a1: implicated via orthology, IEA based on Eaat1 (Dme)
- aco2: implicated via orthology, IEA based on ACO1 (Sce)
- pacsin2: implicated via orthology, IEA based on sdpn-1 (Cel)
- psen1: implicated via orthology, IEA based on Psn (Dme)
- slc1a2: implicated via orthology, IEA based on glt-3 (Cel)
- gga3: implicated via orthology, IEA based on Gga (Dme)
- hnrnpa1: implicated via orthology, IEA based on Hrb98DE (Dme)
- hnrnpa2b1: implicated via orthology, IEA based on Hrb98DE (Dme)
- tomm40: implicated via orthology, IEA based on Tom40 (Dme)
- afg3l2: implicated via orthology, IEA based on Afg3l2 (Dme)
- pear1: implicated via orthology, IEA based on drpr (Dme)
- LOC100489390: implicated via orthology, IEA based on W03A5.2 (Cel)
- trabd: implicated via orthology, IEA based on Trabd (Dme)
- slc1a3: implicated via orthology, IEA based on Eaat1 (Dme)
- tardbp: implicated via orthology, IEA based on TARDBP (Hsa), TBPH (Dme)
- myc: implicated via orthology, IEA based on Myc (Dme)
- ubqln1: implicated via orthology, IEA based on UBQLN1 (Hsa), Ubqn (Dme)
- cdk5r1: implicated via orthology, IEA based on Cdk5α (Dme)
- mark2: implicated via orthology, IEA based on par-1 (Dme)
- bcl11b: implicated via orthology, IEA based on Cph (Dme)
- dvl1: implicated via orthology, IEA based on dsh (Dme)
- slc25a42: implicated via orthology, IEA based on SLC25A42 (Hsa)
- mef2d: implicated via orthology, IEA based on Mef2 (Dme)
- pacsin1: implicated via orthology, IEA based on sdpn-1 (Cel)
- prkcb: implicated via orthology, IEA based on pkc-2 (Cel)
- tbc1d24: implicated via orthology, IEA based on sky (Dme)
- MGC147117: implicated via orthology, IEA based on sni (Dme)
- psma3: implicated via orthology, IEA based on Prosα7 (Dme)
- vdac2: implicated via orthology, IEA based on porin (Dme)
- gria2: implicated via orthology, IEA based on glr-1 (Cel)
- hnrnpa3: implicated via orthology, IEA based on Hrb98DE (Dme)
- gsk3b: implicated via orthology, IEA based on sgg (Dme)
- dnajb5: implicated via orthology, IEA based on DnaJ-1 (Dme)
- LOC101734099: marker via orthology, IEA based on C3 (Rno)
- rhob: implicated via orthology, IEA based on Rho1 (Dme)
- lrrk2: implicated via orthology, IEA based on Lrrk2 (Rno)
- grin1: implicated via orthology, IEA based on nmr-1 (Cel)
- hsf1: implicated via orthology, IEA based on hsf-1 (Cel)
- psen2: implicated via orthology, IEA based on Psn (Dme)
- cat.3: marker via orthology, IEA based on Cat (Rno)
- bsn (bassoon presynaptic cytomatrix protein): implicated via orthology, IEA based on Bsn (Rno)
- cat.2: marker via orthology, IEA based on Cat (Rno)
- hsph1: implicated via orthology, IEA based on Hsp110 (Dme)
- agtpbp1: implicated via orthology, IEA based on AGTPBP1 (Hsa)
- manf: implicated via orthology, IEA based on Manf (Dme)
- mark1: implicated via orthology, IEA based on par-1 (Dme)
- hsf3: implicated via orthology, IEA based on hsf-1 (Cel)
- stk4: implicated via orthology, IEA based on hpo (Dme)
- gria3: implicated via orthology, IEA based on glr-1 (Cel)
- notch3: implicated via orthology, IEA based on N (Dme)
- pkr3 (double-stranded RNA activated protein kinase 3): implicated via orthology, IEA based on EIF2AK2 (Hsa)
- csf1r: implicated via orthology, IEA based on CSF1R (Hsa)
- trpc5: implicated via orthology, IEA based on trp (Dme)
- slc5a6: implicated via orthology, IEA based on SLC5A6 (Hsa)
- mcoln1: implicated via orthology, IEA based on Trpml (Dme)
- c3 (complement C3): marker via orthology, IEA based on C3 (Rno)
- psmd7: implicated via orthology, IEA based on Rpn8 (Dme)
- hsf2 (heat shock transcription factor 2): implicated via orthology, IEA based on hsf-1 (Cel)
- rnf41: implicated via orthology, IEA based on elgi (Dme)
- MGC147475: implicated via orthology, IEA based on sdpn-1 (Cel)
- ireb2: implicated via orthology, IEA based on IREB2 (Hsa)
- atm: implicated via orthology, IEA based on tefu (Dme)
- mme: implicated via orthology, IEA based on MME (Hsa)
- degs3: implicated via orthology, IEA based on ifc (Dme)
- psmd2: implicated via orthology, IEA based on Rpn1 (Dme)
- vcp (valosin containing protein): implicated via orthology, IEA based on TER94 (Dme)
- sco1: implicated via orthology, IEA based on Scox (Dme)
- XB5867320: implicated via orthology, IEA based on tsp-17 (Cel)
- mark4: implicated via orthology, IEA based on par-1 (Dme)
- tbp: implicated via orthology, IEA based on Tbp (Dme)
- fig4 (FIG4 phosphoinositide 5-phosphatase): implicated via orthology, IEA based on FIG4 (Dme)
- pla2g6 (phospholipase A2 group VI): implicated via orthology, IEA based on iPLA2-VIA (Dme)
- prkag2: implicated via orthology, IEA based on SNF4Aγ (Dme)
- slc17a8: implicated via orthology, IEA based on VGlut1 (Dme)
- septin5: implicated via orthology, IEA based on Septin4 (Dme)
- bcl11a (BCL11A, BAF complex component): implicated via orthology, IEA based on Cph (Dme)
- slc1a7 (solute carrier family 1 (glutamate transporter), member 7): implicated via orthology, IEA based on Eaat1 (Dme)
- dnajb1: implicated via orthology, IEA based on DNAJB1 (Hsa), DnaJ-1 (Dme)
- prkcg: implicated via orthology, IEA based on pkc-2 (Cel)
- hspa4: implicated via orthology, IEA based on Hsp110 (Dme)
- cat: marker via orthology, IEA based on Cat (Rno)
- prkca: implicated via orthology, IEA based on pkc-2 (Cel)
- MGC75752: implicated via orthology, IEA based on FTL (Hsa)
- nup50: implicated via orthology, IEA based on Nup50 (Dme)
- rhoa.2: implicated via orthology, IEA based on Rho1 (Dme)
- notch2: implicated via orthology, IEA based on N (Dme)
- LOC100496215: implicated via orthology, IEA based on Eaat1 (Dme)
- aimp1 (aminoacyl tRNA synthetase complex-interacting multifunctional protein 1): marker via orthology, IEA based on Aimp1 (Rno)
- mcoln2: implicated via orthology, IEA based on Trpml (Dme)
- rhoc: implicated via orthology, IEA based on Rho1 (Dme)
- kif5a: implicated via orthology, IEA based on Khc (Dme)
- ubr1: implicated via orthology, IEA based on UBR1 (Sce)
- gria1: implicated via orthology, IEA based on glr-1 (Cel)
- atxn7: implicated via orthology, IEA based on ATXN7 (Hsa)
- gsk3a: implicated via orthology, IEA based on sgg (Dme)
- kif5b: implicated via orthology, IEA based on Khc (Dme)
- atat1: implicated via orthology, IEA based on mec-17 (Cel)
- slc1a5: implicated via orthology, IEA based on Eaat1 (Dme)
- degs2: implicated via orthology, IEA based on ifc (Dme)
- serf2: implicated via orthology, IEA based on YDL085C-A (Sce)
- pnpla6: implicated via orthology, IEA based on sws (Dme)
- tomm40l: implicated via orthology, IEA based on Tom40 (Dme)
- LOC100497762: marker via orthology, IEA based on C3 (Rno)
- mef2c: implicated via orthology, IEA based on Mef2 (Dme)
- lats2: implicated via orthology, IEA based on wts (Dme)
- psmb11: implicated via orthology, IEA based on Prosβ5 (Dme)
- nmnat2: implicated via orthology, IEA based on Nmnat (Dme)
- nploc4: implicated via orthology, IEA based on Npl4 (Dme)
- sdha: implicated via orthology, IEA based on SDH1 (Sce)
- psmc1: implicated via orthology, IEA based on Rpt2 (Dme)
- ppcs: implicated via orthology, IEA based on Ppcs (Dme)
- ufd1: implicated via orthology, IEA based on Ufd1 (Dme)
- vdac1 (voltage-dependent anion channel 1): implicated via orthology, IEA based on porin (Dme)
- tbc1d24.2: implicated via orthology, IEA based on sky (Dme)
- gria4: implicated via orthology, IEA based on glr-1 (Cel)
- ar: implicated via orthology, IEA based on AR (Hsa)
- vapa: implicated via orthology, IEA based on Vap33 (Dme)
- mtmr12: implicated via orthology, IEA based on mtm-10 (Cel)
- ptch2: implicated via orthology, IEA based on ptc (Dme)
- scnn1b: implicated via orthology, IEA based on deg-1 (Cel), mec-4 (Cel)
- trpc4: implicated via orthology, IEA based on trp (Dme)
- hsf2.2 (heat shock factor 2, gene 2): implicated via orthology, IEA based on hsf-1 (Cel)
- prkag3: implicated via orthology, IEA based on SNF4Aγ (Dme)
- nhlrc2 (NHL repeat containing 2): implicated via orthology, IEA based on NHLRC2 (Hsa)
- csnk1e: implicated via orthology, IEA based on HRR25 (Sce)
- rasa1 (RAS p21 protein activator (GTPase activating protein) 1): implicated via orthology, IEA based on vap (Dme)
- pnpla7 (patatin-like phospholipase domain containing 7): implicated via orthology, IEA based on sws (Dme)
- ybx2: implicated via orthology, IEA based on cey-3 (Cel)
- septin4: implicated via orthology, IEA based on Septin4 (Dme)
- ubqln4: implicated via orthology, IEA based on Ubqn (Dme)
- nrdc: implicated via orthology, IEA based on Nrd1 (Dme)
- lats1: implicated via orthology, IEA based on wts (Dme)
- dvl3: implicated via orthology, IEA based on dsh (Dme)
- psma5: implicated via orthology, IEA based on Prosα5 (Dme)
- nfkb2: implicated via orthology, IEA based on Rel (Dme)
- psmd6: implicated via orthology, IEA based on Rpn7 (Dme)
- rhot2: implicated via orthology, IEA based on Miro (Dme)
- snca (synuclein alpha): implicated via orthology, IEA based on SNCA (Hsa)
- ptch1: implicated via orthology, IEA based on ptc (Dme)
- trak2: implicated via orthology, IEA based on milt (Dme)
- rhot1: implicated via orthology, IEA based on Miro (Dme)
- scnn1a: implicated via orthology, IEA based on deg-1 (Cel), mec-4 (Cel)
- LOC108646250 (complement C3): marker via orthology, IEA based on C3 (Rno)
- cep89: implicated via orthology, IEA based on Cep89 (Dme)
- mark3: implicated via orthology, IEA based on par-1 (Dme)
- atxn3: implicated via orthology, IEA based on ATXN3 (Hsa)
- cd40: implicated via orthology, IEA based on Cd40 (Rno)
- hap1: implicated via orthology, IEA based on milt (Dme)
- stk3: implicated via orthology, IEA based on hpo (Dme)
- trak1: implicated via orthology, IEA based on milt (Dme)
- vapb: implicated via orthology, IEA based on Vap33 (Dme)
- dvl2: implicated via orthology, IEA based on dsh (Dme)
- pkr2: implicated via orthology, IEA based on EIF2AK2 (Hsa)
- atg7: marker via orthology, IEA based on Atg7 (Rno)
- cebpb: marker via orthology, IEA based on Cebpb (Rno)
- gosr1: implicated via orthology, IEA based on Gos28 (Dme)
- gc: marker via orthology, IEA based on GC (Hsa)
- fat4: implicated via orthology, IEA based on ft (Dme)

Identifier: DOID:1289
Synonyms: central nervous system degenerative diseases; degenerative disease; Degenerative Neurologic Disease; degenerative neurologic diseases; Degenerative Neurologic Disorder; degenerative neurologic disorders
Parent terms: is a central nervous system disease; is a nervous system disease
Child terms with annotated genes: aceruloplasminemia (1); synucleinopathy (353); hereditary ataxia (189); pontocerebellar hypoplasia (27); stress-induced childhood-onset neurodegeneration with variable ataxia and seizures (2); childhood-onset neurodegeneration with brain atrophy (1); early-childhood-onset neurodegeneration with retinitis pigmentosa, sensorineural hearing loss, and demyelinating peripheral neuropathy (1); X-linked female-restricted neurodegenerative disorder with Parkinsonism and cognitive impairment (1); PEHO syndrome (2); neuronal intranuclear inclusion disease (1); neurodevelopmental disorder with regression, abnormal movements, loss of speech, and seizures (2); neurodegeneration with ataxia, dystonia, and gaze palsy, childhood-onset (1); agenesis of the corpus callosum with peripheral neuropathy (1); Huntington's disease-like 2 (1); neurodegeneration with brain iron accumulation (20); secondary Parkinson disease (1); olivopontocerebellar atrophy (8); motor neuron disease (235); demyelinating disease (199); multiple system atrophy (23); prion disease (19); tauopathy (488); Nervous System Heredodegenerative Disorders (895); Nervous System Paraneoplastic Syndromes (19); TDP-43 Proteinopathies (195); primary cerebellar degeneration (196); eye degenerative disease (397)
